Organism: Macaca mulatta
Source: Gene Ontology annotations
Aspect: molecular function
Evidence codes: IBA biological aspect of ancestor

Genes annotated directly: enables, IBA (4):
PPP1R12A, PPP1R12B, PPP1R12C, PPP1R16B

GO term: myosin phosphatase regulator activity
Binds to and modulates of the activity of myosin phosphatase.
Identifier: GO:0017020
Parent terms: is a protein phosphatase regulator activity
